Organism: Nakaseomyces glabratus CBS 138
Source: Gene Ontology annotations
Aspect: molecular function
Evidence codes: IEA electronic annotation

Genes annotated directly: enables, IEA (7):
ACO1 ACO2 CAGL0A00363g CAGL0E05676g CAGL0F00979g CAGL0I10923g CAGL0K10978g

GO term: 4 iron, 4 sulfur cluster binding
Binding to a 4 iron, 4 sulfur (4Fe-4S) cluster; this cluster consists of four iron atoms, with the inorganic sulfur atoms found between the irons and acting as bridging ligands.
Identifier: GO:0051539
Synonyms: 4 Fe 4 S cluster binding; 4 iron, 4 sulphur cluster binding; 4Fe-4S cluster binding; iron-sulfur cluster 4Fe-4S binding; iron-sulphur cluster 4Fe-4S binding; tetrairon tetrasulfide cluster binding
Parent terms: is a iron-sulfur cluster binding
